# abnormal protein targeting via MVB pathway

Organism: Schizosaccharomyces pombe
Source: PomBase single-locus phenotype annotations

A cellular process phenotype observed in the vegetative growth phase of the life cycle in which protein targeting to the vacuole via the multivesicular sorting pathway, leading to ubiquitin-dependent protein degradation, is abnormal.

Genes whose perturbation gives this phenotype (1):
- gga22 (adaptin): gga22delta (deletion, microscopy) PMID:31341193

Identifier: FYPO:0000179
Synonyms: abnormal protein targeting to vacuole involved in ubiquitin-dependent protein catabolic process via the multivesicular body sorting pathway; abnormal protein targeting via multivesicular body sorting pathway; abnormal protein targeting via the multivesicular body sorting pathway during vegetative growth
Parent terms: is a abnormal late endosome to vacuole transport; is a abnormal protein targeting to vacuole
